Disease: immunodeficiency 36
Species: Mus musculus
Database: Alliance of Genome Resources disease annotations
Description: A combined T cell and B cell immunodeficiency characterized by infantile or childhood onset of recurrent bacterial respiratory tract infections, lymphoproliferation, variable antibody deficiency (sometimes with hyper IgM), chronic viral infection (EBV, CMV), and autoimmunity that has material basis in heterozygous mutation in the PIK3R1 gene on chromosome 5q13.
Identifier: DOID:0111949
Synonyms: activated phosphoinositide 3-kinase delta syndrome 2; activated PI3K-delta syndrome 2; APDS2; IMD36; immunodeficiency-36 with lymphoproliferation
Parent terms: is a autosomal dominant disease; is a combined T cell and B cell immunodeficiency
Evidence codes: IEA electronic annotation

Associated genes (1):
- Pik3r1 (phosphoinositide-3-kinase regulatory subunit 1): implicated via orthology, IEA based on PIK3R1 (Hsa)
